# ZNF785 (zinc finger protein 785)

Organism: Homo sapiens
Source: DoRothEA, low-confidence levels D and E
Confidence scale: A (highest, curated) to E (lowest, predicted from motifs or co-expression)

Confidence E, positive mode of regulation (484):
AAAS AARS2 ABCB6 ABCC10 ABCD4 ACIN1 ACSF3 AGAP4 AHSA2P AKT2 ALKBH6 ANAPC4 ANAPC5 ANKRD13D ANKRD16 ANKRD49 ANKS3 ANKS6 ANKZF1 AP4B1 APBA3 APOBEC3D ARL10 ARMCX2 ATAT1
ATG16L2 ATP13A1 ATXN7L2 B3GAT3 BBS1 BCS1L BET1 BGLAP BIVM BRAT1 C12orf76 C15orf40 C15orf62 C19orf44 C1QTNF6 C2CD2L C2orf68 C8orf44 CAD CAMKK2 CAPN10 CAPS CARD8 CATSPER2 CATSPERH
CBFA2T2 CCDC137 CCDC154 CCDC66 CCL16 CCNL2 CDAN1 CDC16 CDK10 CDK20 CDK5RAP3 CDPF1 CEP164 CEP43 CEP89 CFAP298 CHKB CHMP4A CLDN15 CLK2 CLK3 CMTM1 CNOT3 CNPY2 CNTROB
COG7 COLGALT1 COMMD3 COPS7B COX19 CPOX CPSF7 CPT1C CRAMP1 CRELD1 CRIP3 CRLF3 CROCC CRYGS CSAD CTBP1 CUL7 CUZD1 CXXC1 DBF4B DCAKD DDX55 DEF8 DENND6B DFFB
DGKZ DHODH DHX34 DIDO1 DMTF1 DNAAF10 DNAJA3 DNAJC9 DNASE1 DPAGT1 DPH7 DRG2 DVL2 DYNLT2 E2F5 EED EEF1AKMT3 EGFL8 EHMT2 EIF2B1 ELMOD3 ENDOV ENGASE ENTR1 EPM2AIP1
ERCC2 EVL EXOSC3 FAM186A FAM193B FANCG FANCL FASTK FBXL19 FBXO22 FCSK FHIP2B FNTA FSAF1 GABBR1 GALT GATD1 GDPD3 GGA1 GGA3 GMPPA GNB3 GOLGA3 GPATCH1 GPR63
GRM6 GTPBP3 HARS2 HCN3 HDAC1 HDAC10 HDAC6 HEMK1 HEMK2 HINFP HSD17B1 HYPK IFT20 IFT80 IGIP IKBKB ING4 INO80E INPP5E INTS4 INTS8 INVS IQCC IRF3 JMJD7-PLA2G4B
JRK JRKL KAT2A KCNIP2 KCTD13 KCTD7 KHDC4 KIAA0753 KIN KLC1 KLHDC4 KRABD4 KRI1 L3MBTL1 L3MBTL2 LEAP2 LIME1 LRRC14 LRRC37A2 LYG1 LYSMD1 LZTR1 MAML1 MAN1B1 MAP3K12
MAX MBD1 MCMDC2 MDM4 MED22 MED28 METTL25B METTL2B METTL3 MISFA MITD1 MKS1 MLLT6 MMS19 MPV17 MRI1 MRM1 MRNIP MRPL38 MRPL46 MRPL52 MRPL53 MRPS25 MRPS5 MSANTD2
MSS51 MTERF4 MTG2 MTRFR MUTYH MYO18A MYPOP MZF1 NAA10 NAPEPLD NAT9 NELFCD NISCH NIT1 NME6 NOL12 NPIPA1 NPIPA7 NPRL2 NRF1 NSUN6 NUP42 NVL OGG1 OSBPL7
OSGEP P3H4 PABPC1L PABPN1 PAN2 PARP16 PBX2 PCGF3 PCID2 PDCD7 PDE6C PEX26 PEX6 PHC1 PHYKPL PIAS3 PIP4K2B PLA2G4B PLEKHA8 PNN POGZ POLDIP3 POLG2 POMGNT1 PPP1R37
PPP1R3E PPT2-EGFL8 PROC PROX2 PRR3 PSMG4 PTGR3 PTOV1 PWWP2A PYCR2 PYGO2 RABL2A RABL2B RAD52 RAD9A RANBP10 RBCK1 RBM10 RBM12B RBM14-RBM4 RBM45 RBM4B RBM5 RBM6 RCCD1
RGS17 RHD RNASEH2C RSAD1 RSRP1 RWDD3 S100PBP SCLY SCRN2 SEC31B SEMA4F SETD4 SH2B1 SH3BP5L SHROOM1 SKP2 SLC12A9 SLC13A4 SLC23A3 SLC25A37 SLC26A6 SLC35E2B SLC46A1 SLC60A2 SLFNL1
SMG9 SNAPC3 SNRNP48 SPATA33 SPIN2A SPIN2B SPIN3 SPOUT1 SRC SRRM5 ST7L STAT2 STK25 STX16 STX1A SUPT20H SUPT7L SYMPK SYNGAP1 TAB1 TAF4 TAFAZZIN TARDBP TAS2R5 TBC1D20
TBC1D24 TCEANC TCHP TCP10L TEFM TEN1-CDK3 TEX22 TFAP4 THEM4 THOC1 TIGD1 TMEM138 TMEM170A TMEM216 TMEM234 TMEM25 TMEM260 TMEM42 TMEM63A TMEM79 TMEM81 TMEM94 TRAPPC2 TRIM27 TRIM52
TRIM65 TRIM68 TRIM73 TRMT10B TRMT13 TRMU TSEN54 TTC14 TTC31 TTC5 TTC9C TUBGCP4 TUBGCP6 TXLNA UBAP1L UBE2O UBFD1 UBN2 UBQLN4 UNC119 UNK UQCC1 UQCC6 URGCP USP20
USP21 VAMP1 WDR27 WDR33 WDR59 WDR5B WDR6 WDR73 WDR83 WRAP73 WRNIP1 XAF1 XPNPEP3 XYLT2 YJEFN3 ZBED5 ZBED8 ZBTB26 ZBTB48 ZC3H11A ZC3H8 ZFC3H1 ZFP14 ZFP62 ZFTRAF1
ZFYVE19 ZGLP1 ZKSCAN7 ZMYND10 ZNF132 ZNF133 ZNF141 ZNF169 ZNF182 ZNF202 ZNF234 ZNF248 ZNF276 ZNF283 ZNF284 ZNF30 ZNF320 ZNF341 ZNF346 ZNF354B ZNF397 ZNF445 ZNF485 ZNF493 ZNF506
ZNF512 ZNF514 ZNF525 ZNF526 ZNF540 ZNF546 ZNF550 ZNF558 ZNF594 ZNF599 ZNF605 ZNF606 ZNF607 ZNF616 ZNF630 ZNF665 ZNF691 ZNF692 ZNF70 ZNF74 ZNF761 ZNF774 ZNF775 ZNF780B ZNF788P
ZNF793 ZNF814 ZNF862 ZNF875 ZNF891 ZNF91 ZSCAN22 ZSCAN26 ZSCAN9
